Kinase: IGF1R (insulin like growth factor 1 receptor)
Organism: Homo sapiens
Source: KEA3, PTMsigDB library
Content: substrates from PTMsigDB

Substrates (7):
- PDPK1 (3-phosphoinositide dependent protein kinase 1)
- PCNA (proliferating cell nuclear antigen)
- SIRPA (signal regulatory protein alpha)
- IRS1 (insulin receptor substrate 1)
- PTH1R (parathyroid hormone 1 receptor)
- IGF1R (insulin like growth factor 1 receptor)
- ANXA2 (annexin A2)
